Organism: Mus musculus
Source: Alliance of Genome Resources disease annotations
Evidence codes: IEA electronic annotation

Associated genes (1):
- Coq4 (coenzyme Q4): implicated via orthology, IEA based on COQ4 (Hsa)

Disease: primary coenzyme Q10 deficiency 7
A primary coenzyme Q10 deficiency that has material basis in an autosomal recessive mutation of the COQ4 gene on chromosome 9q34.11.
Identifier: DOID:0070244
Synonyms: COQ10D7; COQ4-related neonatal encephalomyopathy; neonatal encephalomyopathy-cardiomyopathy-respiratory distress syndrome
Parent terms: is a coenzyme Q10 deficiency disease
